GO term: positive regulation of smooth muscle cell-matrix adhesion
Species: Homo sapiens
Database: Gene Ontology annotations
Description: Any process that activates or increases the frequency, rate or extent of smooth muscle cell-matrix adhesion.
Identifier: GO:1905609
Synonyms: up regulation of smooth muscle cell-matrix adhesion; up-regulation of smooth muscle cell-matrix adhesion; upregulation of smooth muscle cell-matrix adhesion
Parent terms: is a positive regulation of cell-matrix adhesion; is a regulation of smooth muscle cell-matrix adhesion
Regulates: positively regulates smooth muscle cell-matrix adhesion
Aspect: biological process
Evidence codes: IMP mutant phenotype

Genes annotated directly (1):
- EFEMP2 (EGF-like fibulin extracellular matrix protein 2): involved in, IMP PMID:23782690
